Danon disease
Homo sapiens, Enrichr library Rare Diseases AutoRIF Gene Lists

Set type: genes associated with a disease
Resource: https://amp.pharm.mssm.edu/geneshot/

Genes (78):
ABO, ACE, ANG, ATG7, BAD, C2, C4A, C4B, C7, CA2, CCL21, CD14, CD34, CD36, CD4, CD40, CD68, CFTR, CTNS, DAO, DMD, DYM, EMB, EPM2A, ERG,
FGF21, FOS, GAA, GDNF, GLA, GNE, GPT, GTF2H1, HECA, HP, IGF2R, IL10, INS, KIT, KLF4, LAMP1, LAMP2, LEPR, M6PR, MEFV, MIF, MOK, MTM1, MTOR, MYBPC3,
MYC, MYOD1, MYOG, NF1, NUCLEOLIN, PIK3R4, POMC, PRKAG2, PYGM, RCAN1, RPE, RPGR, RYR1, RYR2, RYR3, SCARB2, SCD, SOX2, SPINK1, SRI, STAR, TFEB, TG, TNF, TPM3,
TTR, VMA21, VPS4B
